Organism: Homo sapiens
Source: miEAA, NPInter precursor

microRNAs (4):
hsa-mir-6838, hsa-mir-320a, hsa-mir-107, hsa-mir-29c

microRNA set: RNF125
